S-adenosylmethionine biosynthetic process (GO:0006556)
Drosophila melanogaster, FlyEnrichr library GO Biological Process GeneRIF Predicted zscore

Set type: genes predicted for the term from their co-expression with genes already linked to it

Genes (29):
AlaRS, alpha-PheRS, bsf, Dis3, Etl1, GlyRS, Mcm2, msk, Mvl, Naa15-16, Nap1, Nbr, Ns1, Ns2, Nup154, Nurf-38, pds5, pelo, PolG1, Prat, rasp, rig, Sec61alpha, srl, Sym,
TppII, Tudor-SN, Uggt, vig2
